Organism: Homo sapiens
Source: Enrichr library Rummagene transcription factors
Set type: gene sets mined from supplementary tables of open-access papers
Resource: https://rummagene.com/

Genes (11):
CUL1, GLI1, PML, POU3F3, POU4F2, SKOR1, SOX3, STAT2, TNFAIP3, TRAFD1, ZNF697

Set: PMC5670244-41598 2017 15221 MOESM3 ESM.xlsx-Sheet1-MR NR3C2
Study: PMC5670244
